GO term: visceral serous pericardium development
Species: Gallus gallus
Database: Gene Ontology annotations
Description: The progression of the visceral serous pericardium from its formation to the mature structure. The visceral serous pericardium is the inner layer of the pericardium.
Identifier: GO:0061032
Synonyms: epicardium development
Parent terms: is a animal gross anatomical part developmental process; part of pericardium development
Aspect: biological process
Evidence codes: IEA electronic annotation

Genes annotated directly (1):
- WT1 (Wilms tumor 1): involved in, IEA
